Transcription factor: XRN2 (5'-3' exoribonuclease 2)
Species: Homo sapiens
Database: TFLink, small- and large-scale evidence

Targets (2663):
AAAS, AAMP, AAR2, AARS2, AARSD1, AASDH, AASDHPPT, AATF, ABCA7, ABCB10, ABCB8, ABHD16A, ABHD2, ABHD8, ACACA, ACADS, ACBD4, ACIN1, ACOT8, ACOX3, ACP2, ACTL6A, ACTMAP, ACTN1, ACTR2,
ACTR3, ACTR8, ACVR1, ADAMTS1, ADAMTS19, ADAP2, ADARB1, ADAT1, ADAT2, ADM, ADNP, ADORA1, ADPGK, ADPRHL1, ADRA1A, ADRM1, ADSS2, AFG1L, AFTPH, AGA, AGPAT1, AHSA1, AIFM1, AIRIM, AK2,
AKAP1, AKAP3, AKAP8, AKIRIN1, AKR1B1, AKR1D1, AKT2, AKT3, ALDH1A2, ALDH6A1, ALDH7A1, ALDOA, ALDOC, ALG10, ALG10B, ALG13, ALG8, ALKBH1, ALKBH3, ALKBH7, AMBRA1, AMD1, AMN1, AMPD3, AMZ2,
ANAPC2, ANAPC5, ANGEL2, ANK2, ANKFY1, ANKRA2, ANKRD11, ANKRD13A, ANKRD13C-DT, ANKRD17, ANKRD18A, ANKRD54, ANO6, ANO8, ANP32A, ANP32E, AP1G1, AP1G2, AP1M1, AP2A1, AP2B1, AP2S1, AP3B1, AP3M2, AP3S1,
AP3S2, AP4B1, AP4M1, APAF1, APC, APH1A, API5, APOLD1, APTX, ARB2A, ARFGEF2, ARHGAP1, ARHGAP28, ARHGAP5, ARHGEF1, ARHGEF12, ARHGEF19, ARID1A, ARID2, ARID4A, ARID5B, ARK2N, ARL14EP, ARL15, ARL4A,
ARL4D, ARL5B, ARL6IP5, ARL6IP6, ARMH4, ARNT, ARPC3, ARRDC2, ARRDC4, ARVCF, ASAH2B, ASB1, ASB7, ASCC1, ASCC2, ASF1A, ASH1L, ASPHD1, ASTN2, ASXL1, ATAD3B, ATAD5, ATAT1, ATE1, ATF2,
ATF3, ATF5, ATF7, ATF7-NPFF, ATF7IP2, ATG12, ATG4C, ATG5, ATG7, ATP13A4, ATP23, ATP2B1, ATP2B4, ATP2C1, ATP5F1A, ATP5F1B, ATP5F1E, ATP5PD, ATP6V0A1, ATR, ATXN2, ATXN2L, ATXN7L1, AUNIP, AURKB,
B3GALNT2, B4GALT5, BABAM1, BAG6, BANF1, BANP, BAZ1A, BAZ2A, BAZ2B, BBC3, BBS1, BCAS2, BCCIP, BCL2L13, BCL9, BCL9L, BCORL1, BDP1, BET1, BFAR, BICRAL, BIVM, BKGD, BLM, BLOC1S1,
BMAL1, BMF, BMP2K, BMS1, BNIP1, BOD1, BOD1L1, BOLA1, BORCS8, BPGM, BPHL, BPNT1, BRAF, BRD2, BRD8, BRF2, BRINP2, BRIP1, BRIX1, BRMS1, BRMS1L, BRPF3, BRWD1, BTAF1, BTBD7,
BTD, BTG1, BTG2, BTK, BUB1, BUB1B, BUB3, C10orf143, C10orf67, C11orf98, C12orf57, C12orf76, C14orf93, C17orf75, C1D, C1orf52, C1orf53, C1QBP, C22orf39, C2CD5, C5AR1, C5orf22, C5orf24, C5orf34, C6orf136,
C6orf141, C6orf62, C6orf89, C7orf57, C8orf33, C8orf82, C9orf43, CAB39L, CABIN1, CABLES1, CACNG6, CADM4, CALM1, CALM2, CALM3, CALR, CAMLG, CAMTA1, CANX, CAP1, CAP2, CAPN14, CAPS2, CAPZA2, CASTOR3P,
CASZ1, CATSPERG, CBFA2T2, CBLN3, CBR1, CBX3, CBX5, CCAR2, CCBE1, CCDC106, CCDC159, CCDC169, CCDC174, CCDC183, CCDC192, CCDC25, CCDC30, CCDC43, CCDC59, CCDC6, CCDC77, CCDC90B, CCDC91, CCDC97, CCHCR1,
CCNA2, CCNC, CCND1, CCND3, CCNDBP1, CCNE1, CCNK, CCNL1, CCNL2, CCT2, CCT6A, CCT6B, CCT7, CCT8, CD151, CD2AP, CD2BP2, CD55, CD68, CDADC1, CDC14A, CDC16, CDC25C, CDC26, CDC37L1,
CDC42, CDC42SE1, CDC6, CDCA2, CDH24, CDIP1, CDK1, CDK11A, CDK5RAP1, CDK7, CDKN2C, CDKN2D, CDNF, CDR2, CEBPG, CELF6, CENPA, CENPP, CENPQ, CENPU, CENPW, CEP120, CEP170, CEP295, CEP57,
CEP85, CEP89, CFAP20, CFAP206, CFAP298, CFAP298-TCP10L, CFAP418, CFAP43, CFAP52, CFAP54, CFDP1, CHAF1A, CHCHD6, CHCT1, CHD2, CHD6, CHD8, CHEK2, CHMP1B, CHMP2A, CHMP7, CHP1, CHPF, CHST11, CIAPIN1,
CIRBP, CISD2, CITED2, CKAP2, CKAP5, CKS2, CLASP1, CLASP2, CLCN2, CLCN3, CLEC16A, CLIC4, CLK4, CLPB, CLTC, CNBD2, CNEP1R1, CNIH3, CNIH4, CNOT1, CNOT2, CNOT7, CNOT8, CNOT9, CNPY2,
CNTNAP2, COA6, COG3, COG4, COIL, COL1A1, COMMD4, COPA, COPE, COPS7A, COPS7B, COPS8, COPZ1, COQ10B, COQ3, COQ4, COQ5, COQ7, COQ8A, COQ9, CORO1C, COX11, COX15, COX16, COX20,
CPNE8, CPOX, CPSF2, CPSF4, CRAMP1, CRAT, CRBN, CREB3L2, CREB5, CREBL2, CREBRF, CREBZF, CREM, CRYZ, CRYZL1, CSDE1, CSF1, CSKMT, CSNK1G3, CSPG4, CST3, CSTF2T, CSTF3, CSTPP1, CTDNEP1,
CTH, CTNNB1, CTNNBL1, CTPS1, CTSA, CTSC, CUTC, CWC25, CWC27, CWF19L1, CYB561D1, CYB5A, CYB5D2, CYB5R4, CYB5R5, CYCS, CYP1B1, CYP4X1, CYSTM1, DAB1, DALRD3, DAPK3, DAZAP2, DBF4B, DBP,
DCAF12, DCAF15, DCAF4, DCAF8, DCLRE1B, DCP1A, DCP1B, DCP2, DCTN4, DCTN5, DCTN6, DDA1, DDIT4, DDOST, DDX1, DDX19A, DDX21, DDX27, DDX28, DDX31, DDX39B, DDX3X, DDX41, DDX46, DDX47,
DDX49, DDX50, DDX51, DDX59, DEDD2, DEPDC1B, DERL2, DERL3, DESI2, DFFA, DGAT1, DGLUCY, DGUOK, DHDDS, DHRS1, DHRS7B, DHRSX, DHTKD1, DHX33, DHX40, DHX8, DICER1, DIMT1, DISC1, DKK1,
DLAT, DLC1, DLG4, DLL3, DLL4, DLST, DMAC2L, DMAP1, DMKN, DMTF1, DMXL1, DNAH14, DNAH2, DNAJB1, DNAJB12, DNAJB14, DNAJB4, DNAJB9, DNAJC14, DNAJC18, DNAJC19, DNAJC2, DNAJC28, DNM2, DNM3,
DNTTIP2, DOLPP1, DOP1A, DOP1B, DPH1, DPH3, DPP9, DPYSL2, DR1, DRC2, DRC3, DRC8, DRG1, DRG2, DROSHA, DSE, DST, DSTYK, DTL, DTNA, DUS2, DUS3L, DUSP14, DUSP6, DYNC2I1,
DYNLRB1, DYNLT2, DYRK1A, DYRK1B, E2F6, E2F8, EAPP, EBAG9, ECD, ECE1, ECH1, EDC3, EDC4, EED, EEF1A1, EEF1E1, EEF1E1-BLOC1S5, EFCAB14, EFCAB5, EFCAB6, EFCAB7, EFHC1, EFNA1, EFNA5, EGLN2,
EGLN3, EHD1, EHD3, EHHADH, EID1, EIF1AD, EIF2AK3, EIF2B1, EIF2B2, EIF2D, EIF2S2, EIF3E, EIF3F, EIF3G, EIF3H, EIF3L, EIF4A1, EIF4A3, EIF4E2, EIF4G1, EIF5, EIF5B, ELAVL2, ELK1, ELK4,
ELOB, ELOVL1, ELP3, ELP5, ELSPBP1, EMC10, EMC3, EMC4, EMG1, EML2, ENC1, ENDOG, ENOX2, ENPP3, ENPP5, ENSA, EOLA1, EP300, EP400P1, EPB41, EPHA4, EPM2AIP1, EPN1, EPN3, EPRS1,
EPS8, ERAL1, ERBB2, ERC1, ERCC1, ERCC6L, ERICH1, ERMARD, ESF1, ESYT1, ETV4, ETV5, EVA1B, EVA1C, EVI5L, EXD1, EXD2, EXOC2, EXOSC1, EXOSC2, EXOSC3, EXOSC9, EXTL2, FAAH, FAAP24,
FAF1, FAF2, FAHD1, FAM117A, FAM131A, FAM133B, FAM135A, FAM13C, FAM149B1, FAM162A, FAM174A, FAM204A, FAM222B, FAM228B, FAM229B, FAM43A, FAM53C, FAM76B, FANCC, FANCD2, FASTKD3, FASTKD5, FAT3, FAXDC2, FBXL20,
FBXL5, FBXO22, FBXO24, FBXO27, FBXO36, FBXW9, FDX2, FEM1B, FERMT2, FERRY3, FGF5, FIRRM, FIS1, FIZ1, FKBP14, FKBP5, FLAD1, FMN2, FNDC3A, FNTA, FOXJ3, FOXK2, FOXRED1, FRA10AC1, FRMD4B,
FRMD5, FRS2, FRYL, FTL, FUBP3, FUCA1, FUS, FYN, FYRD1, FZD1, FZD8, FZR1, G3BP1, G3BP2, GABARAP, GABPB2, GAD1, GADD45B, GAL3ST4, GALK2, GALNT9, GALNTL5, GARIN5A, GARNL3, GAS1,
GASK1A, GATA3, GATAD2A, GATAD2B, GATC, GBA1, GCH1, GCLC, GCNT2, GDAP2, GDF5, GDNF, GEMIN5, GEMIN6, GEMIN7, GEMIN8, GFAP, GFI1B, GFM1, GFM2, GFRA3, GGA3, GIN1, GLA, GLCCI1,
GLG1, GLI3, GLO1, GLOD4, GLRX5, GLS, GLS2, GLUL, GMDS, GMFB, GMNN, GNAI3, GNAL, GNL3, GOLGA3, GOLGA5, GOLPH3, GOLPH3L, GORASP2, GPAM, GPATCH3, GPBP1, GPC6, GPHN, GPHRA,
GPHRB, GPI, GPN2, GPN3, GPR107, GPR108, GPX8, GRAMD2A, GRB2, GRHL3, GRK4, GRPEL1, GSK3B, GSPT1, GSTA4, GSTCD, GSTO2, GSTZ1, GTF2B, GTF2H3, GTF2H4, GTF2I, GTF3C3, GTF3C4, GTF3C6,
GTPBP1, GTPBP3, GTPBP8, GUCD1, GUK1, H1-10, H1-2, H1-4, H2AC11, H2AC12, H2AC20, H2AC25, H2AC6, H2AZ1, H2AZ2, H2BC11, H2BC12, H2BC15, H2BC21, H2BC4, H2BC5, H3-3A, H3C1, H4C1, HACL1,
HAGH, HAMP, HAPSTR1, HAUS1, HAUS2, HAX1, HBP1, HBS1L, HDGFL2, HEBP1, HELQ, HEMK2, HEXA, HEXIM1, HEXIM2, HIF1A, HIF1AN, HIKESHI, HINT3, HIRA, HIRIP3, HJV, HLA-A, HLA-DPA1, HLA-DPB1,
HMGB1, HMGB2, HMGCL, HMGCR, HMGCS1, HMGN1, HMGN4, HMGXB3, HMGXB4, HNRNPA2B1, HNRNPAB, HNRNPC, HNRNPD, HNRNPF, HNRNPH1, HNRNPH2, HNRNPH3, HNRNPL, HNRNPR, HNRNPUL1, HOMER1, HOMER2, HOMEZ, HOOK2, HOXA10,
HOXA3, HOXA4, HOXA5, HOXA9, HOXB3, HOXC5, HOXD11, HP1BP3, HPS4, HS2ST1, HS3ST3B1, HSCB, HSD11B1L, HSD17B8, HSD3B7, HSDL2, HSF2BP, HSP90AA1, HSP90AB1, HSPA14, HSPA1A, HSPA1B, HSPA5, HSPA6, HSPA8,
HSPB6, HSPD1, HSPE1, HSPE1-MOB4, HTR3A, HTR5A, HUS1, IBTK, ICE1, ICE2, ID1, ID2, ID3, IDE, IER5, IFI16, IFRD1, IFT140, IFT22, IFT27, IFT38, IFT52, IFT56, IGF2BP3, IGFLR1,
IGHMBP2, IK, IKZF4, IL15RA, IL4I1, IL5, ILK, IMPA1, IMPDH2, INAFM1, ING1, ING3, INHBE, INO80B, INO80B-WBP1, INO80C, INO80E, INPP5B, INTS10, INTS12, INTS14, INTS2, INTS6, INTS6L, INTS7,
IPO11, IPO4, IPO7, IPPK, IQCK, IRAK1BP1, IRF9, IRS4, ISG20L2, ISLR2, ISOC2, IST1, ITFG2, ITGA7, ITGB1, ITGB1BP2, ITGB3BP, ITGB8, ITPR2, ITPRID2, ITSN1, IVD, JAGN1, JAKMIP2, JMJD1C,
JMJD4, JOSD1, JOSD2, JPT1, JUP, KANSL3, KARS1, KAT2B, KAT6A, KAT6B, KAT7, KATNA1, KATNB1, KBTBD3, KBTBD4, KCNAB2, KCNC3, KCNIP2, KCNJ10, KCNJ4, KCNK1, KCTD10, KCTD13, KCTD2, KCTD20,
KCTD21, KCTD5, KCTD9, KDELR1, KDM1A, KDM3A, KDM3B, KDM4B, KDM5A, KDM5B, KDM8, KDSR, KEAP1, KHDC4, KHNYN, KHSRP, KIAA0319, KIAA0319L, KIAA1143, KIAA1586, KIF14, KIF15, KIF18B, KIF1B, KIF20A,
KIF20B, KIF23, KIF2C, KIFBP, KIFC1, KLC4, KLF6, KLHDC10, KLHDC4, KLHDC9, KLHL22, KMT2A, KMT5A, KNOP1, KPNA2, KPNA5, KPNB1, KRABD2, KRABD5, KRR1, KRT13, KRT19, KRT8, KSR1, KTI12,
KXD1, KYAT1, L2HGDH, LACTB, LAMA4, LAMTOR2, LAMTOR3, LAMTOR4, LAMTOR5, LARP1, LARP4, LARP7, LARS1, LARS2, LAS1L, LCA5L, LDAH, LDB3, LDHA, LDLR, LENG1, LGALS3BP, LGI4, LIAS, LIMA1,
LIN37, LIN52, LIN9, LINS1, LITAF, LIX1L, LLPH, LMAN2, LMBR1L, LMBRD2, LMCD1, LMNB1, LNPEP, LOC645967, LPXN, LRCH4, LRIG3, LRP12, LRP3, LRPPRC, LRRC14, LRRC40, LRRC46, LRRC47, LRRC49,
LRRC57, LRRC59, LRRC74B, LRRC8A, LRSAM1, LSM14A, LSM8, LSP1, LTA4H, LTV1, LYPD5, LYSMD1, LZIC, MAD1L1, MAD2L1BP, MAF1, MAGI1, MAGOH, MAGOHB, MAGT1, MAML1, MAN1C1, MAN2B1, MAN2C1, MAP3K10,
MAP3K11, MAP3K12, MAP3K13, MAP3K3, MAP3K7, MAPK14, MAPK4, MAPKAPK5, MAPKBP1, MARCHF10, MARCHF7, MARK1, MARK4, MARS1, MARVELD1, MAT2A, MAT2B, MATR3, MAZ, MBD1, MBD5, MBD6, MBLAC2, MBTPS2, MCAT,
MCC, MCCC2, MCEE, MCL1, MCM10, MCM3, MCM3AP, MCM4, MCM6, MCM7, MCOLN1, MCTS1, MDC1, MDH2, MDM2, MDM4, MDP1, MED11, MED13, MED18, MED23, MED26, MED29, MED4, MEF2B,
MEF2C, MEMO1, MEPCE, METAP1, METTL13, METTL15, METTL16, METTL18, METTL22, METTL25, METTL25B, METTL2A, METTL4, METTL9, MFAP3L, MFSD11, MGA, MGAT1, MGAT4B, MGME1, MGRN1, MIA3, MICOS10, MICOS10-NBL1, MICU1,
MIEF2, MIGA2, MIPEP, MIR1915HG, MIR9-1HG, MIS12, MIS18A, MITD1, MIX23, MKI67, MKLN1, MKNK1, MKRN2, MLH1, MLLT10, MMAB, MMP24OS, MMS19, MMS22L, MMUT, MNAT1, MNT, MOB4, MOGS, MON1B,
MORC3, MORF4L1, MOV10, MPHOSPH10, MPHOSPH8, MPHOSPH9, MPI, MPLKIP, MPND, MPP7, MPV17L2, MRFAP1, MRM1, MRM3, MROH8, MRPL1, MRPL10, MRPL13, MRPL16, MRPL18, MRPL2, MRPL21, MRPL24, MRPL28, MRPL3,
MRPL30, MRPL34, MRPL37, MRPL39, MRPL42, MRPL44, MRPL46, MRPL53, MRPL9, MRPS11, MRPS15, MRPS16, MRPS18B, MRPS18C, MRPS21, MRPS24, MRPS30, MRPS31, MRPS33, MRPS35, MRPS7, MRRF, MRS2, MSH2, MSH4,
MSL2, MSMO1, MSTO1, MT-ND1, MT-ND4, MT-ND5, MTARC1, MTBP, MTERF4, MTF2, MTFR1L, MTIF2, MTMR12, MTMR2, MTNAP1, MTO1, MTOR, MTRFR, MTRR, MTTP, MTUS1, MVB12A, MVD, MVK, MXD1,
MXRA7, MYBL1, MYH10, MYL11, MYL6, MYL6B, MYLIP, MYO9A, N4BP2L2, NAA25, NACA, NADK2, NAIF1, NANOS1, NAP1L1, NARF, NASP, NAT9, NBPF1, NCAM1, NCBP2, NCBP2AS2, NCDN, NCEH1, NCOA4,
NCOA7, NCSTN, NDC1, NDC80, NDEL1, NDOR1, NDUFA11, NDUFA12, NDUFA2, NDUFA5, NDUFA9, NDUFAF1, NDUFAF3, NDUFAF4, NDUFAF5, NDUFAF8, NDUFB1, NDUFB2, NDUFC2, NDUFC2-KCTD14, NDUFS3, NDUFS7, NDUFV3, NEGR1, NEK8,
NEK9, NELFE, NEMF, NEMP1, NEO1, NEU1, NEURL2, NEXN, NF2, NFATC2IP, NFE2L2, NFIA, NFIB, NFXL1, NFYB, NFYC, NGDN, NHLRC3, NIF3L1, NIM1K, NIPAL3, NKAP, NKIRAS2, NLE1, NLK,
NME1, NME2, NMNAT1, NOC4L, NOL10, NOL12, NOL8, NOL9, NOLC1, NOP10, NOP14, NOP16, NOP2, NOP9, NOSIP, NOTCH1, NPHP4, NPM3, NPRL3, NR1H2, NR1H3, NR2C1, NR2F1, NR2F6, NRDC,
NREP, NRG4, NRP1, NSA2, NSL1, NSRP1, NSUN4, NSUN6, NUAK1, NUDT15, NUDT17, NUDT21, NUDT9, NUF2, NUMBL, NUP107, NUP153, NUP155, NUP205, NUP214, NUP42, NUP43, NUP50, NUP54, NUP62,
NUP93, NUP98, NUS1, NUSAP1, NUTM1, NVL, NXF1, NXN, OAZ3, ODF2L, OGFOD1, OGG1, OGT, OIP5, OMA1, OPA1, ORC1, ORC4, ORC5, ORMDL2, OS9, OSBPL8, OSBPL9, OSCP1, OTUB1,
OTUB2, OTULIN, OTULINL, OXCT1, OXNAD1, P2RX2, P2RX6, P4HA1, P4HB, PA2G4, PAAT, PABIR1, PABPC1L, PABPN1, PACSIN2, PAF1, PAFAH2, PAIP1, PALB2, PALLD, PAM, PAMR1, PAPOLA, PAPSS2, PARK7,
PARL, PARN, PARP2, PARP3, PARP6, PAX6, PAXBP1, PBK, PBRM1, PBX3, PC, PCCA, PCDH9, PCLAF, PCM1, PCNA, PCNP, PCNX3, PCNX4, PCOLCE, PDCD2L, PDCD6, PDE11A, PDE4A, PDE4D,
PDE6D, PDIA5, PDK2, PDXDC1, PDXK, PELP1, PES1, PET100, PEX12, PEX14, PEX3, PEX6, PFKFB2, PFKFB3, PFKM, PGAP2, PGAP3, PGD, PGGT1B, PGK1, PGM2L1, PGP, PHAF1, PHB2, PHF1,
PHF8, PHIP, PHKA2, PHKG2, PHPT1, PHTF1, PHTF2, PI4KB, PIAS1, PIGC, PIGK, PIGO, PIM1, PIM2, PIN4, PIP4K2B, PIP4K2C, PIPOX, PISD, PJA2, PKM, PKN2, PKNOX1, PLAC8, PLAUR,
PLEKHA8, PLEKHM3, PLK2, PLK3, PLK4, PLOD1, PLPBP, PLPP3, PMAIP1, PMEL, PMM2, PMVK, PNKD, PNN, PNP, PNPLA8, PNPO, PNRC1, PNRC2, POC1B, POC5, POFUT3, POGLUT2, POGZ, POLA1,
POLDIP3, POLE3, POLH, POLR1H, POLR2A, POLR2C, POLR2H, POLR2J, POLR2M, POLR3A, POLR3B, POLR3C, POLR3D, POLR3G, POLR3K, POM121C, POMP, POMT2, PON2, PPCDC, PPIE, PPIG, PPIH, PPIL3, PPIP5K2,
PPM1H, PPP1R10, PPP1R12C, PPP1R15A, PPP1R15B, PPP1R37, PPP1R3D, PPP1R3F, PPP1R8, PPP1R9A, PPP2R5C, PPP2R5E, PPP3CB, PPP4R3A, PPP4R3B, PPP5D1P, PPP6R1, PPP6R3, PPT2, PRAF2, PRDM15, PRDX1, PRDX2, PRDX5, PRKAB1,
PRKAB2, PRKACA, PRKAG1, PRKDC, PRKRIP1, PRMT5, PRMT7, PRMT9, PROSER1, PROSER3, PRPF18, PRPF19, PRPF31, PRPF38A, PRPF4, PRPF40A, PRPF6, PRPF8, PRR11, PRR36, PRR7, PRRC2C, PRRG2, PRRT1, PRRT2,
PRSS23, PSMA1, PSMB4, PSMB5, PSMB7, PSMC2, PSMD1, PSMD3, PSMD9, PSMF1, PSMG1, PSMG4, PSPH, PSTK, PTCD1, PTEN, PTGES3, PTK6, PTPA, PTPN23, PTPRG, PTRH1, PTTG1, PUM1, PUS1,
PWWP2A, PXMP4, PXT1, PYGB, R3HCC1, R3HDM2, RAB10, RAB11B, RAB18, RAB1B, RAB2A, RAB2B, RAB37, RAB3A, RAB40B, RAB4B, RAB5B, RAB5C, RABGAP1L, RABGGTB, RAC3, RAD1, RAD23A, RAD50, RAD51AP1,
RAD51C, RAD52, RAD54B, RAD54L, RAD9B, RAF1, RAMAC, RANBP2, RANGAP1, RANGRF, RAP1GDS1, RAP2A, RAPGEF3, RAPGEF6, RARG, RARS1, RBBP5, RBBP7, RBFOX2, RBL1, RBM18, RBM22, RBM23, RBM27, RBM28,
RBM39, RBM42, RBM45, RBM5, RBMX, RBPMS, RBSN, RCC1, RCC2, RCCD1, RCHY1, RCOR3, RECQL5, RERE, REV3L, RFC3, RFC5, RFFL, RFWD3, RFX1, RFXANK, RGL2, RGMB, RGS16, RGS5,
RHOA, RHOBTB3, RIBC1, RIC8B, RICTOR, RIF1, RILP, RIMOC1, RINT1, RIOK2, RIPK4, RIT1, RLF, RMDN3, RND2, RNF115, RNF138, RNF14, RNF145, RNF150, RNF185, RNF187, RNF215, RNF216, RNF220,
RNF225, RNF34, RNF43, RNF5, RNF6, RNPS1, RO60, RPA2, RPAP1, RPAP2, RPF2, RPGR, RPL10A, RPL11, RPL12, RPL13, RPL17, RPL17-C18orf32, RPL23, RPL24, RPL26, RPL27, RPL28, RPL29, RPL3,
RPL34, RPL36, RPL36A, RPL37, RPL37A, RPL38, RPL39, RPL41, RPL5, RPL6, RPL9, RPLP0, RPLP1, RPN1, RPN2, RPS10, RPS10-NUDT3, RPS12, RPS14, RPS15A, RPS17, RPS20, RPS24, RPS27, RPS3A,
RPS4X, RPS5, RPS6, RPS6KA1, RPS6KA5, RPS6KB1, RPS7, RPS8, RPS9, RPTOR, RPUSD2, RPUSD3, RRAGA, RRAS, RRM1, RRM2, RRN3, RRP15, RRP1B, RRP8, RRP9, RSBN1, RSL1D1, RSRP1, RTEL1,
RTEL1-TNFRSF6B, RTKN, RTN4, RTRAF, RTTN, RUMY1, RUMY2, RUNX1, RUSF1, RWDD1, RWDD2B, S100PBP, SACK1E, SACM1L, SAMD10, SAMD4B, SAMM50, SAP18, SAP30BP, SAR1A, SAR1B, SARNP, SART3, SAV1, SBNO1,
SCAF11, SCAMP3, SCAND1, SCAND3, SCAPER, SCFD1, SCNM1, SCRIB, SDE2, SDHAF3, SEC14L1, SEC22B, SEC22C, SEC24A, SEC24C, SEC31A, SECISBP2L, SELENOF, SELENOH, SELENOK, SELENOW, SEMA3C, SEMA6A, SERINC3, SERTAD1,
SETD3, SETD5, SETDB2, SF3A3, SF3B3, SF3B6, SFPQ, SFR1, SFSWAP, SGF29, SGK1, SGSM1, SGSM2, SH2B1, SH3BGR, SH3GL1, SH3GLB1, SH3RF2, SHARPIN, SHC4, SHCBP1, SHKBP1, SHLD3, SHPRH, SIKE1,
SIL1, SIM1, SIRT4, SIX5, SKA1, SKA2, SKAP1, SKIC2, SKIDA1, SKP1, SKP2, SLBP, SLC16A11, SLC16A9, SLC17A5, SLC18A1, SLC18B1, SLC1A3, SLC1A5, SLC24A1, SLC25A14, SLC25A16, SLC25A19, SLC25A21, SLC25A23,
SLC25A25, SLC25A28, SLC25A3, SLC25A35, SLC25A42, SLC25A45, SLC25A51, SLC25A53, SLC26A11, SLC27A5, SLC2A1, SLC30A10, SLC33A1, SLC35A1, SLC35A2, SLC35A3, SLC35B1, SLC35B4, SLC35E3, SLC38A12, SLC38A2, SLC38A6, SLC39A11, SLC39A3, SLC3A2,
SLC46A1, SLC4A1AP, SLC7A6OS, SLC8A2, SLC9A1, SLFN11, SLFNL1, SLIRP, SLU7, SMAD6, SMAD7, SMARCC2, SMARCD2, SMC1A, SMG5, SMG8, SMG9, SMIM12, SMIM8, SMOC1, SMURF1, SNAI1, SNAP47, SNAPC5, SNRNP200,
SNRNP25, SNRNP27, SNRNP48, SNRPA, SNRPB, SNRPD3, SNRPE, SNRPF, SNX11, SNX12, SNX2, SNX5, SOBP, SOCS2, SOCS4, SOD1, SOD2, SOHLH2, SORBS3, SP1, SP2, SP3, SPAG8, SPATA6L, SPEF2,
SPEN, SPG7, SPNS1, SPOP, SPRED3, SPRY4, SPRYD3, SPRYD4, SPTLC2, SQSTM1, SRA1, SRCAP, SREBF1, SREBF2, SREK1, SREK1IP1, SRF, SRFBP1, SRGAP2, SRGAP2C, SRM, SRP9, SRPRA, SRRD, SRRM2,
SRRT, SRSF1, SRSF10, SRSF11, SRSF2, SRSF3, SRSF5, SRSF6, SRSF7, SS18, SSB, SSBP1, SSBP2, SSNA1, SSU72, ST3GAL3, ST8SIA4, STAM, STAM2, STAP2, STARD3NL, STAT1, STAT2, STAT3, STING1,
STIP1, STK17B, STK40, STMN3, STMND1, STPG1, STRA6, STT3A, STUM, STX16, STX16-NPEPL1, STX18, STX6, STX8, STXBP4, STYK1, STYX, STYXL1, SUB1, SUDS3, SUGCT, SUMF2, SUMO2, SUOX, SUPT3H,
SUPT4H1, SUPT5H, SUPT7L, SUSD4, SUV39H1, SUV39H2, SUZ12, SVIL, SVOP, SYCE2, SYCP2L, SYDE2, SYNE1, SYNPO2, SYS1, SYS1-DBNDD2, SYT7, TAB1, TACC1, TACO1, TADA1, TAF11, TAF12, TAF13, TAF1D,
TAF3, TAF5, TAF8, TAFA2, TAMM41, TANGO2, TARBP2, TARDBP, TARS1, TARS2, TAS1R1, TATDN2, TATDN3, TBC1D10B, TBC1D19, TBC1D2, TBC1D22A, TBC1D22B, TBC1D4, TBC1D5, TBCC, TBCE, TBK1, TBL1X, TBPL1,
TBX18, TCF12, TCF19, TCF3, TCF4, TCP1, TCTA, TCTN1, TCTN3, TDG, TDRD3, TECPR2, TEDC1, TEFM, TENT2, TENT4A, TEPSIN, TERF2IP, TEX10, TEX14, TEX264, TFAM, TFE3, TFIP11, TFPT,
TFRC, TGDS, THAP10, THAP3, THAP5, THAP6, THAP7, THAP9, THEM4, THOC1, THOC5, THRAP3, THRB, THUMPD1, TIAM1, TIGD1, TIGD6, TIMM17A, TIMM22, TIMM29, TINF2, TIPIN, TJAP1, TJP3, TLCD1,
TLCD3B, TLE3, TLE4, TLE6, TLL2, TLR5, TLX3, TM2D1, TM2D3, TM7SF3, TM9SF2, TMBIM4, TMBIM6, TMCO1, TMED5, TMEM101, TMEM160, TMEM161A, TMEM170A, TMEM18, TMEM181, TMEM183A, TMEM186, TMEM198, TMEM203,
TMEM217, TMEM230, TMEM242, TMEM248, TMEM259, TMEM263, TMEM267, TMEM50B, TMEM60, TMEM63B, TMEM79, TMEM94, TMPO, TMX1, TMX4, TNFRSF10D, TNFRSF13C, TNKS, TNPO1, TNPO2, TNPO3, TNRC6B, TNS2, TOB1, TOM1L2,
TOMM22, TOMM40, TOMM40L, TOP2A, TOP3B, TOR1A, TOR1AIP1, TOX4, TPGS1, TPH2, TPRKB, TPT1, TRA2B, TRAF2, TRAF7, TRAFD1, TRAPPC13, TRAPPC2, TRAPPC2B, TRDMT1, TRIAP1, TRIB1, TRIB3, TRIM23, TRIM32,
TRIM33, TRIM37, TRIM41, TRIM45, TRIM52, TRIM59, TRIOBP, TRIP10, TRIP12, TRIP4, TRIP6, TRMT10A, TRMT112, TRMT44, TRMT5, TRMT61B, TRMU, TRNAU1AP, TRUB2, TSC1, TSC22D4, TSFM, TSG101, TSHZ2, TSLIG3A,
TSLIG3B, TSPAN12, TSPYL1, TSR1, TSR2, TTBK2, TTC16, TTC17, TTC23L, TTC32, TTC33, TTI2, TUBA1B, TUBA1C, TUBB2B, TUBB4B, TUBD1, TUBE1, TUFM, TUFT1, TUT1, TUT7, TVP23B, TVP23C, TXLNA,
TXLNB, TXN2, TXNDC15, TXNDC9, TYW3, U2SURP, UBA1, UBA52, UBALD2, UBAP1, UBAP2, UBB, UBC, UBE2A, UBE2C, UBE2D2, UBE2D3, UBE2D4, UBE2E1, UBE2N, UBE2Q1, UBE2S, UBE2W, UBE3B, UBIAD1,
UBL7, UBN2, UBOX5, UBQLN4, UBTD1, UBXN1, UBXN6, UCHL1, UCHL5, UCKL1, UFM1, UGP2, UIMC1, ULBP1, ULBP3, ULK4, UNC45A, UNC79, UNKL, UQCC1, UQCC2, UQCC5, UQCC6, UQCRC2, URGCP,
URI1, URM1, UROS, USE1, USP11, USP14, USP15, USP21, USP3, USP30, USP32, USP35, USP36, USP37, USP44, USP45, USP48, USP53, USP54, USP8, USP9X, USPL1, UTP14A, UTP15, UTP23,
UTP3, UTP6, VAMP1, VARS1, VARS2, VCF1, VCF2, VCP, VEZF1, VGLL4, VIM, VIPAS39, VIRMA, VMAC, VPS25, VPS26A, VPS26C, VPS29, VPS33A, VPS36, VPS37A, VPS45, VPS50, VPS51, VPS53,
VPS72, VSTM2L, VTA1, VWA7, WARS1, WASL, WBP1, WBP1L, WDCP, WDHD1, WDR11, WDR18, WDR24, WDR25, WDR3, WDR36, WDR4, WDR44, WDR5, WDR55, WDR59, WDR64, WDR70, WDR74, WDR83,
WDR89, WDR90, WEE1, WHAMM, WLS, WNK3, WNT5A, WTAP, WWOX, XAB2, XKR8, XPNPEP1, XPO5, XRCC2, XRCC3, YARS1, YBEY, YBX1, YBX3, YEATS4, YIPF2, YIPF6, YJU2, YKT6, YOD1,
YPEL2, YTHDF3, YWHAZ, ZBED11, ZBED5, ZBTB1, ZBTB25, ZBTB35, ZBTB37, ZBTB38, ZBTB4, ZBTB40, ZBTB45, ZBTB9, ZC3H10, ZC3H15, ZC3H6, ZC3HC1, ZCCHC4, ZCCHC9, ZCWPW1, ZDHHC12, ZDHHC16, ZDHHC7, ZFAND2B,
ZFAND3, ZFHX4, ZFP91, ZFP91-CNTF, ZFYVE21, ZGRF1, ZKSCAN1, ZKSCAN2, ZKSCAN4, ZKSCAN8, ZMPSTE24, ZMYM3, ZMYM6, ZNF10, ZNF101, ZNF121, ZNF143, ZNF146, ZNF165, ZNF17, ZNF174, ZNF18, ZNF181, ZNF184, ZNF185,
ZNF205, ZNF213, ZNF217, ZNF225, ZNF226, ZNF227, ZNF229, ZNF23, ZNF234, ZNF248, ZNF250, ZNF256, ZNF26, ZNF276, ZNF280C, ZNF280D, ZNF329, ZNF331, ZNF335, ZNF33B, ZNF34, ZNF345, ZNF35, ZNF350, ZNF354A,
ZNF382, ZNF384, ZNF385A, ZNF391, ZNF397, ZNF398, ZNF408, ZNF414, ZNF420, ZNF430, ZNF432, ZNF443, ZNF446, ZNF485, ZNF490, ZNF524, ZNF526, ZNF527, ZNF529, ZNF540, ZNF547, ZNF555, ZNF557, ZNF558, ZNF564,
ZNF569, ZNF570, ZNF571, ZNF574, ZNF577, ZNF579, ZNF580, ZNF581, ZNF584, ZNF585A, ZNF587B, ZNF607, ZNF609, ZNF616, ZNF622, ZNF625, ZNF625-ZNF20, ZNF628, ZNF629, ZNF678, ZNF684, ZNF687, ZNF689, ZNF691, ZNF700,
ZNF709, ZNF724, ZNF747, ZNF76, ZNF764, ZNF774, ZNF776, ZNF780B, ZNF79, ZNF790, ZNF791, ZNF8, ZNF805, ZNF821, ZNF830, ZNF841, ZNF846, ZNF875, ZNF878, ZNF891, ZNF91, ZNF92, ZNFX1, ZNRF3, ZSCAN12,
ZSCAN16, ZSCAN20, ZSCAN25, ZSCAN32, ZSCAN9, ZSWIM1, ZSWIM3, ZSWIM4, ZSWIM8, ZUP1, ZWINT, ZZEF1, ZZZ3
